Organism: Homo sapiens
Source: MSigDB C2, Enrichment Map gene sets

Genes (14):
- PRKACG (protein kinase cAMP-activated catalytic subunit gamma)
- PRKAR1B (protein kinase cAMP-dependent type I regulatory subunit beta)
- PPP2CA (protein phosphatase 2 catalytic subunit alpha)
- PRKAG2 (protein kinase AMP-activated non-catalytic subunit gamma 2)
- PRKAG1 (protein kinase AMP-activated non-catalytic subunit gamma 1)
- PRKAA2 (protein kinase AMP-activated catalytic subunit alpha 2)
- PRKAB1 (protein kinase AMP-activated non-catalytic subunit beta 1)
- PRKAB2 (protein kinase AMP-activated non-catalytic subunit beta 2)
- ADCY1 (adenylate cyclase 1)
- MLXIPL (MLX interacting protein like)
- PRKAR1A (protein kinase cAMP-dependent type I regulatory subunit alpha)
- PRKAA1 (protein kinase AMP-activated catalytic subunit alpha 1)
- GNAS (GNAS complex locus)
- PRKAG3 (protein kinase AMP-activated non-catalytic subunit gamma 3)

Pathway: BIOCARTA_CHREBP_PATHWAY
